Organism: Homo sapiens
Source: KEA3, BioGRID 2021 library
Content: binding partners from BioGRID

Interacting proteins (64):
AQP6 CA9 CANX CCT2 CCT4 CDC42 CIT CSK CTDNEP1 DTNBP1 ESR1 ESR2 EVC2 FAF2 FAM187B FIS1 FKBP8 GJA5 H4C1 ILK KRAS LAMP1 LDHD LMBR1L LMNA
LNX1 MAP2K7 MAP3K7 MAPK8 MAPK8IP1 MAPK8IP2 MARCHF5 MKI67 MMGT1 NR2C2 OTULINL PLEKHA4 PTPN1 PTRH2 RBX1 RET RHBDD1 RHBDF2 RHOT2 RMDN3 RNF4 SEC61B SLC25A46 SPINT2 SRPRB
ST7 TBXA2R TCP1 TCTN2 TCTN3 TMEM14B TMEM17 TMEM205 TMEM216 TMEM67 TMEM88 TMPRSS3 TP53 ZNRF4

Kinase: VRK2 (VRK serine/threonine kinase 2)
